Gene set: KATO III
Species: Homo sapiens
Database: Enrichr library DepMap CRISPR GeneDependency CellLines 2023
Set type: genes whose CRISPR knockout reduces the fitness of a cancer cell line
Resource: https://depmap.org/

Genes (567):
APC, TWNK, FARS2, FANCI, GART, MUS81, SPRR1B, RARS2, NDUFS1, EZH2, MRPS35, DCPS, UFC1, FPGS, NDUFA2, FLII, AHCYL1, MRPL47, RFFL, MRPS18B, RAB5C, TEDC1, COA7, TADA3, COASY,
DDX28, COA5, MRPS25, AQP7, MRPS15, TIPRL, KRTAP5-1, WDR26, KRTAP5-3, PRB2, SLC5A3, SOS1, WDR4, UGP2, MBTPS2, CXADR, UXS1, NDUFB1, ORC3, LGALS7B, MRPL20, RNF168, THOC6, PTCD1, HARS2,
TMEM41B, POLE3, CTC1, EIF1AY, TAF9, CITED4, KIF14, DNAJA1, SDHB, DARS2, NOA1, HNF1B, MRPS17, SMS, GGNBP2, EXTL3, SEL1L, EMC1, ALPK3, NDUFV2, TSC22D2, TTC7A, CIT, RSRC2, TSLIG3B,
PRORP, COQ2, MRPS27, MTFMT, METTL17, TSEN34, CACNB3, HNRNPA1L2, CARM1, NSMCE4A, ERBB3, PTPN2, MRPS28, CYC1, NDUFB8, TMEM167A, RMI2, MATR3, LARS2, COXFA4, OST4, FRG2C, CTNNBIP1, ZC3H13, ATP5PO,
BRD2, CCNT1, COIL, H2AC7, ZMYND8, TXNRD1, DLD, MED24, USE1, DHODH, RPL7L1, NFE2L3, KNTC1, RNASEK, WDR70, ZNF511, PPCS, YEATS2, H3-3B, SOX9, PPCDC, CD177, MRPL14, MYBL2, LCE1F,
GRAP, RING1, BLTP2, FASN, DPH1, ARPP19, KLF5, TRMT10A, SDHA, HSPA14, YIPF5, YWHAZ, KDM8, ODR4, NDUFC1, KRTAP4-3, MPHOSPH8, EPOP, TUBE1, MRPL15, ZBTB7A, LRRC37A2, HEMK2, IBA57, UFL1,
TAF13, SFTA2, RPL23A, RPL6, SCARF1, LCE1B, DNAJC3, TNPO1, SLC25A19, UFM1, PPA2, KAT2A, UBAP2L, NACA2, ATP5ME, MARCHF5, ATXN7L3, TACC3, INTS14, NDUFA13, NDUFB5, CDK6, TAFAZZIN, PPP6C, MAP1LC3B,
PNISR, RWDD4, MRE11, UBR5, NDE1, OTUD5, SUPT20H, CAB39, TRMT61A, DLST, IER3IP1, WARS2, RAD54L2, PITRM1, ENSA, CDK5RAP3, TAF6L, COA6, NUTM2A, KLF16, IMMT, NOS1AP, KRT31, FAM50A, SLC25A1,
NSMCE1, SLC25A26, RPL13A, CWC25, ANKRD49, MRPL54, RPL15, MRPL12, YTHDF2, COX5B, VPS52, STIP1, LIG1, MRPS9, MRPL46, MGAT1, KRT8, RRN3, DPH2, GFM1, DPH5, BTAF1, TFB1M, MTG1, C9orf78,
H2BC17, PARN, MT1G, NIPBL, NDUFS7, HEATR3, TPK1, MED25, SHLD2, TOMM70, TPRKB, RABGEF1, RPRD1B, KRAS, AASDHPPT, SUPT7L, H4C9, LIPT1, SLX4, LSM14A, POLG, SMG1, RAD51B, DDA1, SSBP3,
SHLD1, MRPL9, UBA6, BOLA3, UMPS, SDHAF2, NCOA4, NXT1, MED13, ZFX, METTL1, WDR48, MRPL23, USP24, LARP1, ID2, ABHD17A, CNOT9, TUFM, MRPL58, MED23, AGAP9, MRPS26, CHCHD3, SIGLEC11,
MAPK14, VPS16, RFK, TRIT1, ANKRD52, NDUFA8, FCGR1A, ATF7, ATAD5, MRPS31, RPRD2, PTBP1, UBE2H, GFM2, ESRP1, GOLGA8N, DRAP1, ASCC3, MRPL28, CNN2, PLEKHM1, NPEPPS, NDUFS2, CRAMP1, STXBP3,
SUMO2, HNRNPA1, CRYGD, SETDB1, EXOC8, RAB10, POLR1G, DHX35, EFR3A, RNF207, NDUFAF3, RPL21, WAC, RAB35, PTMS, FDFT1, ZNF273, PNKP, BNIP2, CHD8, HSD17B10, TKT, SET, LGALS9B, AARS2,
OR10A4, H3-4, CTBP2, NDUFA9, ZWILCH, ERAL1, YAP1, ICE2, UBA5, RNASEH2A, DROSHA, QRSL1, H4C4, ZBTB7B, ERCC6L, TAF5L, SUPT3H, TIGD1, SPATA31A7, SUZ12, B3GAT3, DUSP4, GATC, SCAF4, MRPL11,
VAC14, FAM90A1, EED, TEFM, UTP14A, THRAP3, MRPS18C, CCNC, STK40, POM121, ATIC, ZNF217, PPIH, RTRAF, DAZAP1, UQCR10, ZNF506, RTN4IP1, SLC25A51, SSBP1, THAP5, TOR2A, KDM5C, RPS10, RTTN,
PIK3CA, RPSA, RBM4B, CD46, TSC2, UBE2G2, ZNHIT1, IPO5, ATXN10, MRPL24, IPPK, SLC35B2, YWHAG, ARMCX6, GPATCH1, STX4, KRTAP4-5, TRUB2, PMM2, SIVA1, ROCK2, IFITM2, AIFM1, MARK2, PGM3,
INTS15, TRIM28, GATB, HNRNPA2B1, EIF5B, UQCC3, NMNAT1, ATP6V0E1, KRTAP19-3, DMXL1, EHMT2, SNRPD3, ARHGAP11A, ZNF468, COP1, ACACA, MTRF1L, HK2, ARID2, GNPNAT1, MTHFD1, KMT2A, RNF103, OR1E2, PDCD6,
RICTOR, OLA1, TSC1, IRF2BP2, VEZT, SCYL1, PDCD6IP, UBE2J1, KRTAP21-1, NUP35, GCSH, GSTM2, AP1G1, DERL2, CCDC144A, GOLGA8R, CAD, COX4I1, PARS2, DICER1, LIAS, ZRANB2, UFSP2, FH, MRPL16,
COX10, CNOT4, VCL, XRCC2, GMNN, RPL35A, OR4C46, ISCA1, STEAP3, HEXIM1, BCS1L, COX6B1, GOLGA6D, PRAMEF18, SOX2, DNAJC24, MRPS2, IDH3A, MKI67, MED16, TEN1, RBM12, POTEF, AURKAIP1, KRTAP9-3,
EXT2, C19orf25, ATP2B1, MRPS33, TADA2B, CCDC12, ARHGEF5, EIF5AL1, STARD7, PFAS, PPP6R3, TADA1, NDUFV1, NFATC2IP, ATP5PF, WDR36, BIRC6, KEAP1, CXCL1, ALDOC, CTNNB1, NSUN4, GLRX5, TRIP13, GOLGA6L6,
CTDNEP1, HAPSTR1, LENEP, BRAP, ELOF1, SLC12A7, EEF1A1, GPI, CHTF8, SNRNP48, RHOA, LGALS9, TCF7L2, SLC2A1, ENO1, IMPDH2, UBE2V1, EDRF1, GTF2I, STN1, KRT83, RNASEH2C, ADAT3, TIMM10B, EARS2,
ATP6V0A1, CHTF18, INTS4, ZNF622, KRTAP17-1, FGFR2, PHF12, SLC7A1, HSD17B12, SLC25A5, TUBD1, RPL36A, DPH6, MRPS6, ADSS2, SLF1, TMCO6, H3C11, DOLK, ADAT2, CDK13, NARS2, GUCA2A, TBL1XR1, UQCRB,
DDX1, RAB6A, LCE2C, RPS2, AMY2A, COX6C, GADD45GIP1, NAMPT, DNLZ, NR2C2AP, MED7, NDUFA10, RANBP1, DET1, KRTAP9-9, MTIF2, KRT33A
